Organism: Danio rerio
Source: FishEnrichr library Phenotype GeneRIF Predicted zscore
Set type: genes predicted for the term from their co-expression with genes already linked to it

Genes (100):
pdgfra, wnt5b, tgfb3, hspb7, ntn2, col1a1b, gpc4, fgf3, smo, col18a1a, foxc1b, lama5, vdac2, dlx5a, znf503, mylpfa, itgav, akt2, dusp6, cav3, pax9, trim63a, fras1, creb3l2, flncb,
angptl2b, actn3a, lrrc39, sox9a, col4a6, fbn3, cemip2, amotl2a, myo1cb, ephb4b, cdon, lamb1a, vclb, gli2a, gas6, macf1a, jam3b, mef2ca, chrnd, hapln1a, wls, myh10, meis1b, gli2b, mdka,
cxcl12b, smad1, myhz2, cav1, cdh2, yap1, smyhc1, gpib, fgfr1a, net1, col1a1a, plod1a, notch3, mmp2, ptch2, pcdh18b, msrb3, fzd2, mylk3, zeb1b, dtnba, itga8, ybx1, ngs, col11a2,
itgb1a, ism1, rock2a, smyd1b, boc, lfng, frem3, rapsn, epha4a, styxl2, dlx3b, col4a5, ajuba, hsp90aa1.1, sparc, col12a1b, fgfr2, adgra2, frem1b, hmcn2, ppp2r3a, fzd7a, plxnb2a.1, fgfrl1a, dmd

Set: muscle attachment
